# hsa-miR-1231

Organism: Homo sapiens
Source: Harmonizome dataset TargetScan Predicted Nonconserved microRNA Targets
Set type: microRNA
Association: target gene-microRNA associations predicted using nonconserved miRNA seed sequences
Measurement: association by computational motif search

microRNA 1231. microRNAs (miRNAs) are short (20-24 nt) non-coding RNAs that are involved in post-transcriptional regulation of gene expression in multicellular organisms by affecting both the stability and translation of mRNAs. miRNAs are transcribed by RNA polymerase II as part of capped and polyadenylated primary transcripts (pri-miRNAs) that can be either protein-coding or non-coding. The primary transcript is cleaved by the Drosha ribonuclease III enzyme to produce an approximately 70-nt stem-loop precursor miRNA (pre-miRNA), which is further cleaved by the cytoplasmic Dicer ribonuclease to generate the mature miRNA and antisense miRNA star (miRNA*) products. The mature miRNA is incorporated into a RNA-induced silencing complex (RISC), which recognizes target mRNAs through imperfect base pairing with the miRNA and most commonly results in translational inhibition or destabilization of the target mRNA. The RefSeq represents the predicted microRNA stem-loop. [provided by RefSeq, Sep 2009] (NCBI Entrez Gene Database, 100302158)

Genes (417):
QKI, GLG1, ZFAND1, AZIN1, UGT2A1, DCAF10, CEP43, DPP3, ZNHIT6, RIOX2, ZNF174, ZNF318, MAP3K6, FAM133A, ACTN1, RRAS2, SNURF, C12orf57, USP4, ZNF814, UGT2A2, FAM161B, ANKRD55, ARL5A, NYNRIN,
FOXC2, SLC12A1, DUOX2, SYNC, ABL2, KLK3, TXNRD3, KCNC4, SMIM8, PPM1E, PHIP, MYOZ3, ZNF587B, IL18BP, TIAM1, C17orf58, NBPF14, IKZF1, TGFBR1, SEC13, PLEKHM3, SP140, SCD, NAALAD2, IQCB1,
PTCHD4, CFAP107, HHAT, SOST, TMPRSS11F, LYRM1, FAM53A, SLC66A1, POLR1F, KPNA1, NAMPT, GABRE, KLK13, STAB1, SLC35G1, CPXCR1, GPC5, HPSE2, FASLG, VSIG1, ASXL2, PRDM9, LOC554223, CC2D1A, B4GALT7,
PLEKHJ1, PPP2R1B, PDK3, NANOS1, ARF4, MIS12, HOXB3, MBOAT7, GLYATL1, RNF207, P3H2, ZNF398, ABCC1, SP140L, VPS33A, SEC14L3, MED26, BTN3A2, SLC39A3, HDGFL3, RBM41, C9orf72, PRMT2, NISCH, RFTN2,
PLAUR, ZNF776, TMIE, ERBB3, PCDHA9, TAS2R1, RFXAP, STARD3NL, NT5DC2, KANK1, GPATCH2, TBC1D26, P2RY6, TPD52L3, CBR4, CDH8, PNMA3, PEX14, ALKBH1, RB1CC1, REEP1, UPF2, PDE4D, FAM20A, DTYMK,
P2RY14, TVP23C, DDB2, CCDC142, EXOC8, PNN, RUNDC1, TMEM117, SLITRK2, TICRR, SUSD4, SLC27A1, SMCHD1, LYSET, NUDT15, COLGALT2, PRR20A, TTC9, PRR20B, KSR1, PALB2, ALPI, SLC5A5, EGF, CAMK2A,
CCR5, PRR20C, PRR20D, PRR20E, NEK6, STYX, ADAM7, ERMN, CSF2RB, OAS3, CREB3L3, CARD8, WDR7, NCAPG2, GCOM1, MRPL44, PABPC4L, MFAP3, APOBEC3F, RNASEL, PLA2R1, SPPL3, ADCY10, TSNAX, C5orf22,
AKR1D1, CREB3L2, EXOC4, CCT5, GAN, MRPS11, ZNF215, ZNF430, NDUFC2, PSIP1, CDPF1, PAPSS2, CACNG8, MSRB3, ATP8B3, AGPAT5, DOK7, ASB14, BTRC, ANKRD65, B3GLCT, ENTREP1, CCDC184, ZBTB38, TRDN,
AFF1, RPS6KB1, NOTCH2NLA, PGAP1, OSBPL7, SLC7A4, MAPKAPK2, AFG1L, DNAJC11, RASL11B, SLC25A34, QRICH1, CLN5, PXN, CCKBR, IMPG1, MICU2, FOXM1, SLC71A1, ZNF879, PPM1D, REPS2, ZBP1, MC2R, GASK1A,
DIPK2B, FCRL2, BEND6, ERVV-1, TMEM74, B3GALT1, TMOD1, ZNF91, CELF4, TRPA1, KIR2DL5A, ZNF232, ZNF230, SIRT3, SCNN1G, STAT1, RFLNA, GLIPR1, ZC3H11D, TMEM252, ZNF329, ZFP82, ZNF664-RFLNA, ANKRD13B, CDKAL1,
ZFR2, NPY1R, RIMS3, P2RX4, POLR3D, IFNE, HM13, MAB21L1, RHO, F9, MATCAP2, ESRP1, APPL2, EIF1, ATP8B1, B3GNT7, PEAK1, SFXN3, NUMB, JRKL, TUBGCP5, PLA2G4D, DDX17, LINC01465, UBE2NL,
SNAPC1, CCDC179, NCKAP5, NYAP2, LAMA3, SDAD1, STN1, MFAP3L, GALR1, KIR2DL5B, DPY19L4, MUC21, NBPF3, SURF6, GRAMD2B, GIMAP1, RUFY2, RNASEH2A, ADCY6, BRD4, MT1B, SCN4A, NLRC3, ONECUT2, ARNT,
GNAI3, HSPB8, FRMD7, GAS2, ZDBF2, JPH4, FOLR1, NCAM1, FCMR, CA12, ITGB5, AKNA, TMEM35A, UVRAG, TOMM70, SUDS3, KCNE2, GCNT2, ZNF596, NFE2L1, GPR179, TIPE1, DEDD, RPS6KL1, SLC31A2,
DAB2, RNMT, RGS19, CCR7, SERPINB5, SYNPO, MBP, TMPRSS4, USP42, NBPF15, PHLPP2, FNDC10, PLGLB2, EVI5, SHOX, PLGLB1, LINC01588, PHF21B, SPON1, PKD1L2, PLIN2, GEMIN5, CELSR1, MTURN, HTR7,
PTPRB, TMEM86A, CLK4, CD300LG, MS4A14, KIAA0513, ZNF302, SNRNP27, SHFL, ELK4, ARHGEF7, ZNF480, RGL2, TRAPPC6B, NLGN4Y, SGTB, IFIT1B, NCOA2, FMO3, BMP2, CLDN11, PABPC4, DUSP26, FGF14, ERCC4,
DNAJC9, EDA2R, C1orf87, RAB15, MYBL1, STPG4, SULT4A1, KCNMA1, PDHA1, AQP4, CXCL17, ZIC1, VGLL3, GYPC, ZNF343, NUDT13, MAK, HECTD4, WDR33, SLC36A2, ANKLE2, NBPF11, LHFPL5, SLAIN1, PLEKHG2,
C21orf91, TESK1, HUNK, ZNF664, FCAR, MAST3, REX1BD, TCHP, HTR3E, ZCCHC17, AREL1, GPA33, TRAK1, MTRF1L, UBXN10, ZNF169, PLEC

Link: http://www.targetscan.org/cgi-bin/targetscan/vert_70/targetscan.cgi?mirg=hsa-miR-1231
